Organism: Homo sapiens
Source: Harmonizome dataset DisGeNET Gene-Phenotype Associations
Set type: phenotype
Association: gene-phenotype associations curated from genetic association studies
Measurement: genetic association by data aggregation from genome-wide association and other genetic association studies

Genes (7):
- RUNX1T1 (RUNX1 partner transcriptional co-repressor 1)
- ATN1 (atrophin 1)
- MLLT10 (MLLT10 histone lysine methyltransferase DOT1L cofactor)
- RUNX1 (RUNX family transcription factor 1)
- VEGFA (vascular endothelial growth factor A)
- TFRC (transferrin receptor)
- RAG2 (recombination activating 2)

Gene set: Leukemia
A cancer that affects the blood or bone marrow characterized by an abnormal proliferation of blood cells.. A progressive, malignant disease of the blood-forming organs, characterized by distorted proliferation and development of leukocytes and their precursors in the blood and bone marrow. Leukemias were originally termed acute or chronic based on life expectancy but now are classified according to cellular maturity. Acute leukemias consist of predominately immature cells; chronic leukemias are composed of more mature cells. (From The Merck Manual, 2006)|A malignant (clonal) hematologic disorder, involving hematopoietic stem cells and characterized by the presence of primitive or atypical myeloid or lymphoid cells in the bone marrow and the blood. Leukemias are classified as acute or chronic based on the degree of cellular differentiation and the predominant cell type present. Leukemia is usually associated with anemia, fever, hemorrhagic episodes, and splenomegaly. Common leukemias include acute myeloid leukemia, chronic myelogenous leukemia, acute lymphoblastic or precursor lymphoblastic leukemia, and chronic lymphocytic leukemia. Treatment is vital to patient survival; untreated, the natural course of acute leukemias is normally measured in weeks or months, while that of chronic leukemias is more often measured in months or years. (Experimental Factor Ontology, EFO_0000565)
Link: https://www.disgenet.org/browser/0/1/0/C0475801
